# signalling

Organism: Homo sapiens
Source: Harmonizome dataset GeneRIF Biological Term Annotations
Set type: biological term
Association: gene-biological term associations from literature-supported statements describing functions of genes
Measurement: association by literature curation

The entirety of a process in which information is transmitted within a biological system. This process begins with an active signal and ends when a cellular response has been triggered. (Gene Ontology, GO_0023052)

Genes (1158):
TEK, ID1, HRH3, ULK1, HDAC3, SDC1, VWCE, AGAP2, GNB1, DYRK1A, ESR2, TNFSF9, CD86, ATF3, WNT10B, FST, ABCB1, GLUL, MIR137, AQP8, TCF7L2, YWHAE, PRKD1, CYP24A1, PAK4,
PAX4, SRCIN1, KLK3, CCND1, CXCR4, PTN, RGS18, IL1R1, SHC1, NOTCH1, PTK2B, EGR3, WWTR1, IFI16, HSD3B1, NEDD4, P2RX7, MRTFA, CR1, FLT4, PATJ, PPP3CB, UBE2V2, ITPK1, HSPBP1,
FMNL2, COMT, DLL1, NRDC, NTRK1, NTRK2, LRAT, MYD88, PDLIM2, FLCN, PLCG2, ARF1, TNFSF13, CYBA, IL21R, PPM1D, TP63, SPHK1, CSK, ITPR1, CREBZF, FBXO7, MAPK1, ARHGEF7, UCHL5,
TAX1BP1, CASP3, COMP, NRG1, DUOX2, PGK1, RORA, OPRD1, STAT6, LRP5, RANBP9, TRPV6, PYCARD, ICAM1, RHOC, PTPN1, FGFR2, HSP90B1, PRKCQ, RAF1, CKAP4, MIR506, GPER1, PARP1, SOX2,
CLDN5, SIGMAR1, CYGB, RAD51, RACK1, RETNLB, DSG3, PAX3, AGTR2, FOSL1, SOS2, CDC42, CTCF, BGN, PROK1, BCL2, FCGR2A, ITGA2, LY6G6F, TAB2, MAPKAP1, CYFIP1, GHSR, BIRC5, RARA,
BECN1, NAAA, USP33, PDCD10, FGF2, CX3CL1, PGR, KPNB1, DCD, TGFB2, TNFSF10, PEBP1, ALDH1A1, PTPRF, TPTE2, PSIP1, KNG1, BST2, TGFB1, HIF1A, CD300LF, KISS1R, ZDHHC2, VEGFA, SERPINA1,
NUCB2, TNFRSF6B, PLPP2, DRD2, JAK2, TAF5L, ITGA3, ITGB6, ACTR2, MAPK8, ROMO1, STK39, HEXB, ICAM2, CHRM1, RYR1, HSPB2, SFRP1, CCL3L1, TCHH, RIPK1, AIRE, TRPV1, TP53BP1, AP2M1,
RNF41, IGFBP5, PTPN2, MMP1, AGTR1, CALCOCO2, NR3C1, TM4SF5, C6orf89, DACT2, SPRY2, CD109, GIMAP5, PDGFA, OCRL, OXTR, TIMP1, MS4A2, ROR1, PTEN, ICOS, CHEK1, MOAP1, PTP4A3, HTR3A,
PMAIP1, APOE, CERT1, LPA, SSTR5, C5AR2, VTN, FZD1, GRB14, WLS, CMYA5, ATP2A1, CLEC5A, ADRA2C, RAB25, TRPC3, F2, OXT, LINGO1, SOCS3, BTK, RAMP1, BACE1, NANOG, ARHGEF18,
PRKCA, APCDD1, GSK3A, TNFRSF1B, DAO, ANXA1, AXL, AIP, THEMIS, EPS8, MC4R, CXCR3, EDN1, ANXA2, POU3F2, CD70, TIE1, NEK8, SCARB2, MIR29A, FLT1, S100A6, RASSF2, CXCR2, IL10RA,
WEE1, RGS14, PKD1, FZD4, CD82, HGS, DAG1, CCL4, TGFBI, ATP2B4, CD151, TBK1, PTPRJ, IRS4, FAAH, MMP2, MIR99A, EPHB3, ENPP2, AR, RET, FGF23, CDKN1A, KLRC1, PSAP,
MAP2K5, TRA, PECAM1, PIK3CG, IL6ST, PAX2, NEDD9, ZEB1, SOCS1, GFRA2, PDIA3, LAG3, TSHR, MGMT, MITF, PLCB1, SPON2, NNMT, NOTCH4, SMAD4, TLR3, PLXNB1, RFX3, CLN3, IL21,
CD69, RELA, ADIPOR1, F3, PAK1, KLF6, IL23A, DKK1, MAP2K1, ADCY2, RGS2, PTGS2, GLI1, TRAF3, RGS13, PTCH2, GRK5, ROR2, FOXM1, SCN9A, IRF1, SCUBE3, CALR, VEGFC, F2RL3,
RPS6KB1, HSPA1A, STAT1, P2RY6, NCK1, BMP4, MET, ACHE, ZAP70, TBXA2R, PON2, LMNA, MCL1, SIRT6, NF2, CD40, TNFRSF13C, CAVIN1, ESRRA, PRKCSH, GPR55, IKBKB, IL2RB, PRKCB, NR1I2,
VRK1, GNAS, IL2, LAT2, TAC1, ANOS1, CISH, TBL1X, TLR4, IL17A, CDC42BPA, TERT, SLPI, CD14, PLAUR, EPOR, HIPK2, SLC12A3, TYK2, IGF1, TNFSF11, GNA11, PARVB, PTGDS, AXIN1,
AKAP5, SIAH1, CDCA5, RAC1, DRD5, GRB2, WNT5A, SLC2A4, EDA, RETN, HSD3B2, PIN1, TWIST1, MAD1L1, F2R, EP300, MIR150, NFE2L2, MAP3K11, GRIN1, ARAP3, RAB23, RNF111, TSC2, EFNA4,
YES1, NRP1, RNF43, CD93, IL17RD, TSPAN1, BCL2L11, PRKCD, IGF1R, CSNK1E, MIRLET7G, LPAR5, CTNNB1, CD48, FLT3, PKN1, ARNT, CEMIP, PRKCG, ROCK1, TACR2, SFTPD, TNFSF13B, CD27, MAPK3,
CD300A, ROCK2, FOXO3, TBX2, BCL6, PTGFR, ZNF580, SPART, HCK, PLAU, ACVR1, TLR7, LGALS9, TGFBR3, CCR5, IL10, DOCK1, WNT3A, OTUB1, PRNP, ACVRL1, GSTM1, DEPTOR, GH1, RLN2,
CASR, LOX, TNFRSF18, SRC, MSTN, HMGA2, RLN1, PKP4, SNAP25, TLR5, CLU, CARM1, AGER, TRAF4, KHDRBS1, ITGA6, OLFM4, MYB, MIR200C, VDR, TACSTD2, IRAK4, ERBB4, RNF11, PLCG1,
LRP6, FLRT1, EPO, ANGPT1, RFX2, PRKCE, SMAD3, CRK, STAM, KIT, RIPK3, RNF168, TGFBR2, DVL1, STC2, PLD1, LGALS3, DNM1, COMMD6, ANGPTL2, LAT, CEBPB, HEY1, YWHAZ, GLB1,
TNFRSF14, MDM2, NLRX1, CDX2, PPM1M, EFNA3, ADORA3, LIN28A, LEPQTL1, WASL, ABCG2, MAP3K14, P2RY2, SNAPIN, MLXIPL, KITLG, FRAT1, BRCA2, TBX1, NOL3, ITGA4, IL2RG, TOLLIP, TNF, HINT2,
KLF17, HNRNPK, CRHR2, BMP7, FES, BCL2L1, NR4A1, MAP3K2, HRH4, CDH5, TRIM5, IRS1, BMPR1A, ITGB3, CFLAR, PLK1, RAP1A, CRIPTO, EGF, RGS3, EIF2AK2, GDF9, PIK3CA, NEWENTRY, PIM1,
PELI1, RGS4, KRT14, TNFSF12, PTK2, CSF2, ANGPTL4, NR0B2, CSF3, HBP1, CASP2, CCDC88A, CCN2, CTSB, VHL, TGFB3, ARHGAP8, THOC5, CLEC6A, VAV2, SDCBP, SPP1, SLC1A6, RNF187, CD81,
FCAR, ARHGDIB, NR3C2, THY1, ERBB2, PF4, SMAD1, TNFRSF1A, BCR, PDGFD, IL1B, ETS2, MALT1, MUC16, FPR1, ARF6, GLP1R, SORBS1, PRAME, ACE2, GAB1, SLC25A5, PDGFB, NDRG4, MAPK9,
HGF, MIRLET7A1, BCL9L, GAB2, ATMIN, FFAR4, HAMP, CREB1, KIAA0319, ITLN1, TRAF2, STIM1, TNFRSF12A, IL4R, NOG, DDIT4, IRAK1, NOD1, RLN3, HSP90AB1, COMMD1, MIR29B1, PXN, CD44, CREB3,
CAV1, CDH13, CCL5, CASP6, ITPR2, HHIP, PRKDC, DDR1, CD80, ITGB1, LY96, BCL2L2, EIF4E, ACTR3, HAVCR2, TAMALIN, PTPN11, IRS2, TXNDC5, GRK2, STAT5A, AQP2, IL1RN, PHB1, MIR25,
HES1, MIR30D, F10, ITGA5, PPP2R2A, NUAK1, MTOR, CCL27, ITGA2B, YWHAB, CCR7, ATR, SYK, ACE, LYN, CCL17, ERVW-1, NEU3, TNFRSF17, RPL11, ANP32A, MUC2, CYBB, COL18A1, RNF8,
MAP2K2, PREP, CXCL10, CAMK4, CBX1, RIGI, AHR, L1CAM, BDNF, ADAM15, RALB, CEACAM1, BCAS2, TNS2, NCAM1, DOCK10, USP20, REG4, CDK4, EDARADD, LNX1, SPAST, PPARG, CSF2RA, OPRM1,
RCAN2, CLEC2D, DLC1, TERF2, PHLPP1, STARD13, ATM, EFNA1, DTNBP1, NIPA1, RPS6, RALBP1, PIK3CD, ELANE, SASH1, S100A8, MIR17, TIAM1, SMAD5, MUC1, AVP, DDR2, MMP9, KCNJ6, STAT3,
APC, MYC, IGF2R, AGT, SQSTM1, PDE6D, ARAF, PRKCI, IL2RA, TBKBP1, TMEM185B, CD4, HBEGF, CCR1, PLPP3, PDPK1, EGFR, SCG2, YAP1, GHR, JAK1, ADCY8, BRD4, GNAQ, GDNF,
NRTN, TRIB3, KCNQ1, INPP4A, GSK3B, MUC4, SP1, PDCD1, CSF2RB, MPL, DRD1, CDK5, DCN, CAMK2G, CDK2, PRL, CCL18, NEO1, CASP8, AIFM1, MIF, WNT5B, SKA2, S100A1, FBXW7,
KCNN4, REL, CCN5, TNK2, PTHLH, ADAM12, RBBP8, PTPN6, SERPINB2, CXCL12, NHERF2, ANGPT2, RAD9B, SREBF2, CNR1, WIF1, SERPINE1, RHOA, CLEC7A, SDHB, MIR19A, CDK6, PKD2, STING1, MIR100,
WNT1, ADRB2, AKAP13, MAP3K1, PML, IRF5, MTNR1B, CYLD, EGR2, IL11, IL4, DLK1, PPP2R2D, SELE, TRIM21, CD244, MAPK7, FGFR1, NODAL, SOST, GFRA1, CD28, PRAP1, ATF4, CASP10,
CDKN2A, F7, ENTPD1, PTCH1, FLNA, RPS6KA1, PKM, IRF3, ARHGAP35, MDC1, HRAS, IBTK, USP11, POU4F1, CCDC8, FZD7, ADIPOQ, AREG, PIWIL2, WNT2, KLK14, INHBA, SMAD2, FGF21, GLRX,
MYO6, CCN3, KDM6B, CHEK2, BUB1B, PPP5C, P2RX3, KIDINS220, CD38, EFNB2, CCL3, SMAD7, AXIN2, ADRA2A, PIK3CB, DOK1, ACTG1, WT1, ARRB2, INSR, KPNA2, MAPK8IP1, CXCL8, SATB1, TES,
CFL1, STK11, ASIP, BANP, MIR7-1, TAB3, HMOX1, NBN, SLIT2, NAA10, IL33, PEA15, CHI3L1, MAP3K3, RFX1, MAP2K7, SYNPO, RALA, BMP6, BMPR2, HES5, CDH1, STARD7, TP53, DUOX1,
BIRC3, OPN4, MMP7, ITGB2, KRAS, RAC2, PPP2CA, KLRK1, LEPR, KDR, HMGN2, MAPK14, EPCAM, PRUNE1, FOXA1, FAS, IKBKG, TBC1D10C, SLC38A2, YWHAQ, TLR1, H2AX, SCRIB, ESRRB, PDE4A,
ADAM10, NHERF1, TRADD, CCK, TNFAIP3, ADORA2B, TLR8, REPS2, LPAR1, PPARGC1A, PPP3CC, GCSAM, PPP3R1, TNIP2, TNFRSF10B, TNC, NOTCH3, BAIAP2, TNIP1, NOTCH2, ING1, LRRK2, ENAH, ARRB1, TBL1XR1,
GZMB, ABRA, IQGAP1, NFKBIA, NEUROG3, TWF1, S1PR1, ERRFI1, ESR1, ARHGEF2, TFPI2, ERBB3, OTUB2, TRIM39, FSHR, NOX1, FGF10, RUNX3, STAR, MUC5AC, RHOH, PDGFRB, FOXO1, BMP1, TRIO,
C1QA, NOS1, CYFIP2, KLK5, IQSEC1, LCK, NOS3, BRAF, YWHAG, VWF, SMAD6, MAP3K7, JAG1, MAOA, DMRT1, PIK3C2B, RAPGEF3, RARB, SNAI1, USP4, APBB1IP, CREG1, SHH, NOS2, TGFBR1,
PSEN1, PDK4, F2RL1, SGPP2, PRDX4, ITGA11, SLAMF7, VAV1, PRKAB1, SETX, GCK, EMILIN2, IL33R, CDK1, EPHA2, SESN2, MMP14, PITPNM3, WNK2, BMP2, OLR1, TMEM185A, GDF2, MAP3K5, SCUBE2,
PTH1R, MIR29C, CRH, CACNA1S, SLC9A1, FANCM, MIR224, AKT1S1, APP, POU5F1, CCL2, NOD2, PLCB2, NR5A2, KISS1, HTR3B, NGFR, CALM3, RXFP3, TNFRSF13B, RASA2, ABL1, HTT, DLL4, EFNB3,
ITGAV, USF2, CFTR, DNM1L, RUNX2, TNFRSF11A, GP6, CTTN, LEP, TRAF6, BTBD10, MGA, IRF2BP1, LRP1, CBL, INS, CDK11A, MAPT, XIAP, ILK, OBSL1, STAT2, NKX3-1, EDAR, DRD4,
NEDD8, BIRC2, SGTA, ARF4, CSNK2A1, THRB, IL17RA, OXSR1, SEL1L, TLR2, FCGR3B, CNKSR1, NFKB1, COL3A1, OPTN, MC1R, VEGFB, AKT1, AKR1C3, SGK1, CDKN1B, ZC3H12C, S100A2, PDCD6IP, GCM1,
IL1A, CYP7B1, IL7, WDR36, PDK2, SMAD9, APAF1, MMD2, HMGB1, TEX101, PRKG1, EGR1, DRD3, TPH2, CUL7, EZH2, JUN, AHSG, LMTK2, EIF6, CACNA1H, ZNRF3, RARRES2, IFNB1, GPBAR1,
IER3, GRIN2A, NCS1, WASF1, GPC6, GMIP, DYNC1H1, DVL1P1, ADRB3, SMURF2, AKR1B10, HCRTR2, DUSP4, FGFR4, IL6, JPH2, NTRK3, FADD, IFNG, CDC20, TAOK1, PDGFRA, BRCA1, SMYD3, LRP2,
PFN1, TANK, PRKACA, TSC1, ADAM17, PREX1, GNGT2, PDE4D
